Organism: Homo sapiens
Source: DisGeNET, all sources
Class: Disease or Syndrome

Score below 0.1, mostly text-mined (9):
ADRA2B APOE ACE IL1B IL1RN IL10 PLXNA2 TGFB1 IL38

Disease: Silent myocardial ischemia
UMLS: C0340291
